Set: Liver-L2-Vascual Portal Endothelial
Species: Homo sapiens
Database: Enrichr library Azimuth 2023
Set type: marker genes of a cell type
Resource: https://azimuth.hubmapconsortium.org/

Genes (9):
MGP, VWF, TM4SF1, DLL4, PECAM1, NHERF2, SPARCL1, RAMP2, ID1
